# RP11-393I2.2

Organism: Homo sapiens
Source: miEAA, NPInter mature

microRNAs (2):
- hsa-miR-495-3p
- hsa-miR-5688
